Organism: Mus musculus
Source: TFLink, small- and large-scale evidence (part 4 of 4)

Targets, continued:
Atxn1, Cd99l2, Dus2, Agrn, Degs2, Mad2l2, Mrps23, Gsr, Gli3, Pla2g2a, Gal3st4, Ilkap, Gm20538, Comtd1, Rps2, Hif1an, Cebpg, Krt13, Epsti1, Rps6ka4, Arf4, Zfp536, Dnd1, Rxra, Reep3,
Cdc25b, Calcoco2, Avpi1, Blm, Pyy, Hspb7, Nhsl1, Prelid1, Fhl1, Med8, Man2c1, Gapdhs, Apmap, Cdc14b, Heatr6, Slc25a44, Ecd, Apobec3, Prrc2b, Rem1, Egflam, Tmem210, Rbp7, Zfp9, Rbm4b,
Camk2d, Klhl20, Rab17, Phf20l1, Sgo1, Lbhd2, Pacrgl, Plekha2, Plxna2, Ly6h, Rapgef2, Umad1, Atxn3, Grid2, Arl14ep, LTO1, Add2, Abt1, Jpt2, Fzr1, Pnrc1, 4930553M12Rik, Pla2g2d, Pex10, Il11,
Gpc1, Cyp2d12, Zcchc13, Stk32a, Erh, Dusp10, Cisd1, St6gal2, Smim1, Usp18, Serpinf2, Fzd7, Tnfaip1, Gm20521, Nudt7, Pcdha4b, Noazfp, Actn1, Bicral, Ptges, Fam240a, Heg1, Cct2, Gm10401, Erich6,
Dcp1b, Lrrc72, Top2b, Mrpl10, Clstn1, Mettl1, Pygl, Tmem108, Mmp19, Chpf, Camk1d, Vstm5, Tnr, Nexn, Adnp, Zfp2, Rnf19b, Nfx1, Brinp3, Aasdhppt, Utp14a, Extl1, Asap2, Zfp7, Arfgef2,
Clec4f, Cdh18, Crtam, Anxa3, Wnt9a, Rrad, Pofut2, Exosc9, Reep2, Gm20481, Arhgap1, Gtf2a1l, Ilk, Rnf145, Guf1, Grm2, Dnaja3, Rce1, Szrd1, Cldn5, Slc60a2a, Ankrd61, Znfx1, Grb14, Aif1l,
Kif6, Ndufb11b, Ociad2, Akap11, Tmem41a, Coq9, Tex44, Mrap2, Jhy, Ndufc2, Zc3h10, Cmah, Tmem60, Phykpl, Itga11, Trim7, Nipsnap2, Apold1, Slc27a3, Oas1b, Fv1, Ppp1r14a, Clock, Chsy1, Pex13,
Lrmda, Ncapg2, Rpe, Srsf1, Polr3g, Hmgn1, Dcaf6, Kcnab3, Slc18a1, Nfkb1, Prpf40b, Per1, Ces2b, Gm10803, Polr2l, Lipe, Ubl5, Emp1, Ubb, Ppp1r3f, Cttn, Pomgnt2, Ankrd42, Gm10840, Kin,
Fbxl12, Nipal3, Paxx, Slc11a1, Azi2, Exoc3l, Nek3, Col15a1, Fkbp15, Esrp1, Ago2, Ncdn, Camsap2, Ankrd26, Wdr89, Sh3bp5l, Isoc2a, Tmem42, Ccnt1, Phf10, Qpctl, Arhgap35, Slc6a3, Klk1b11, Necap2,
Gle1, Ern2, Apoc4, Nubp2, Pcnx4, Akr1e1, T, Errfi1, Tmem176b, Aldh3b1, Csf2rb, Adnp2, Tex9, Il4i1, Foxq1, Rtp3, Cdc7, Ido2, Sart3, H2ac8, Bsdc1, Elavl2, Mybl2, D630045J12Rik, Aldoa,
Tubgcp3, Slc12a4, Pla2g12b, Rinl, Ago3, Far1, Unk, Socs4, Rpl36a, Tmem63c, Hlf, Nup42, Myl4, Hgf, Sec61a1, Alg2, Phkg2, Clcn4, Serpinc1, Mrps18a, Nadk, Mical1, Gpr12, Xaf1, Wdr6,
Hat1, Pfkm, Lcn11, Ankle2, Marchf7, Dbndd1, 4921504E06Rik, Ap1s1, Rp2, Nrxn2, Hspb3, Spaca7b, Ist1, Sirt7, C4b, Gsta3, Cfap410, Sh3bp5, 5730596B20Rik, Ppil1, Rab3a, Thoc6, Fabp3, Tmem182, Tnnc2,
Gipc3, Cad, Dpep3, Cc2d1a, Ca7, Arhgap4, Nbr1, Ntn4, Adamts16, Spns3, Adsl, Ghitm, Ostf1, Dpp3, Dcaf11, Pdhx, Pth2r, Card10, Txn2, Mon2, Ranbp9, Ola1, Rapgef1, Prlh, Rpl35a,
Psmc3, Alk, Jkamp, Gstm5, 4933407L21Rik, Myo15b, Trpv2, Ccdc17, Crybg1, Cox8c, Tcn2, Fn3k, Tbc1d10a, Hsp90aa1, Rimbp2, Dnase2a, Sbf1, Gins1, Smpd3, Rnf2, Sra1, Mib2, Cdh4, Prss40, Kdm7a,
Spring1, S100a1, Coxfa4l3, Ndufaf6, Rho, Klhl15, Ctps2, Mpg, Tead3, Zmiz1, Get3, Cracdl, Ccnyl1, Commd4, Zswim7, Rexo1, Hecw2, Trpm3, Zhx1, Armcx4, Nrg1, Mrs2, Smad7, Scgb3a1, Ndor1,
Cfap97d2, Defb30, Ca11, Dvl3, Tedc2, Dgkk, Dnajc27, Yipf4, Bok, Akr7a5, Clcn1, Pgr15l, 1700003F12Rik, Sla, Cast, Jakmip3, Osgep, Cdh24, Myo5b, Mre11a, Oas1c, Hddc2, Cdc45, Smim17, Garin1b,
Cspg5, Lrrc61, Hnrnpf, Mrap, Prnd, Sgo2, Plekhm2, Pipox, Abcb10, Zbp1, AW554918, Ccdc25, Casr, Git2, Itsn2, Gm136, Ttl, Gm28053, Pafah1b3, Parp3, Galnt11, Atp8a1, Bfsp2, A630001G21Rik, Zfp747,
Ucn, Akr1cl, Mcmbp, Ildr2, Iqank1, Abhd3, Hmox1, Usp46, Twnk, Cldn15, Smndc1, Icam1, Tph1, Mrps17, Trpm2, Icmt, Ddx59, Wtap, Zbtb5, Unc5cl, Prpf38b, Lzts1, Shisa2, Hoga1, Zfp523,
Rrbp1, Plppr2, Yae1d1, Tle2, Psmd2, Btbd18, Fgd4, Gtf2a2, Gm5447, St6galnac5, Dclre1b, Kmt2d, Lgals2, Trim26, Cd93, Idh3b, Apbb2, Gpr156, Dpf2, Glt6d2, Hspb6, Lenep, Usp3, Spaar, Riok3,
Rem2, Atp7b, Pafah1b1, Esrrg, Dmxl1, Cebpe, Ccn1, Muc4, Snrpa, Thap7, Schip1, Dlgap5, Oaz1, Axdnd1, Scrib, Tcf20, Mnt, Scn5a, Gm17087, Mesp2, Bcl2, Sdhc, Tfam, Gtf2b, Csnk2a1,
Morn3, Itm2c, Rbbp7, Slain1, St6galnac2, Zbtb8b, Wdr36, Tmem119, Amer3, Cfap91, Mpp2, Rnd3, Mak16, Wwp1, Relch, Ip6k3, Fgd6, Sncaip, Snrpd1, Bet1, Adra2b, Rxrg, Ano1, Smim22, Pitrm1,
Tmtc4, Uba7, Terf2, Cyp4f18, Ccdc15, Tssk2, Vezt, Tm9sf1, Oas2, Cd200, Dbf4, 1700029H14Rik, Csmd2, Fam162b, 3110018I06Rik, Rbm47, B230307C23Rik, Zc3h6, Usp50, D1Pas1, Cfap58, Mcm4, Arfgef1, Rabl6, Cds1,
Pepd, Ddc, Myo1f, Rnaset2a, Ppp2r3d, Dusp2, Dusp8, Tent5c, Ggact, Tmem87a, Aacs, Nppb, Epb42, Pank1, Asgr2, Lrrc1, Pex7, Wdfy3, Trim13, Rab14, Rae1, Rpl10l, Slc35a5, Ercc8, Pdzd7,
Plekhf1, Fam8a1, Dnah1, Cyp7b1, Siah3, Dolpp1, Scn8a, Arhgap29, Mob1a, Ccdc9, Tnfsf13, Dstn, Fam124a, Csf1r, Atg10, Mrps25, Ankrd13b, Ugp2, Aqp3, Rasgrf2, Cisd3, Tenm2, Rad51ap2, Gm28042, Dcun1d5,
Ggh, Dbnl, Rbms3, Zfp637, Camk1, Ascc3, Vasp, Rpap1, Aspdh, Rcor3, Ptgdr2, Rusc2, Polr2d, Dcp1a, Abraxas2, Lnpep, Pcgf2, Rps13, Dapk2, Mthfd2l, Ndufa9, Prss39, Hrh1, Pja2, Lsamp,
Osbpl2, Ndufs7, Setx, Oas3, Smc3, Fads2, Smap2, Krtap12-1, Plxnb3, Rps18, Csf2, Smchd1, Nod1, Sec24b, Psph, Cdh20, Celsr2, Edn3, Thtpa, Ago1, Ramp2, Shq1, Itpkc, Sema4a, Lrpprc,
Relb, Hspa13, Srd5a1, Pkdcc, Rps6kb2, Sphk2, Cdh3, Nop56, Krtap19-5, Pip5k1c, Shbg, Camkmt, Inhca, Neurl4, Rpsa, Dmp1, Aqp5, Hmgcll1, Card19, Coasy, Rilp, C1qtnf3, Ythdf2, Hmgcs2, Pbx3,
Trappc4, Tmem151a, Cul5, Cacng8, Cyhr1, Rbl1, Cab39l, Bcl2l1, Efcab15, Scn4a, Agbl4, Derl1, Irgq, Catsperd, A930002H24Rik, Lmo3, Spin4, Rab30, Tfdp2, Spata16, Hexa, Gm826, Crtac1, Hbs1l, Hspbp1,
Hinfp, Haus3, Kazn, Olfml2a, Map3k8, Surf4, Rnf217, Ighg2b, Aldh4a1, Krt23, Porcn, Slc36a1, P3r3urf, Fbxw2, Csnk1d, Skp2, Fmn1, Amz2, Il10ra, Scimp, Srfbp1, Gm20479, Tktl1, Ssu72, Zfp296,
Atrnl1, Itgb5, Rasgef1c, Gmpr, Cryga, Slc47a1, Cldn20, Lamc1, Gkn1, Enpp3, Zfp850, Gnl1, Adamts17, Glb1l, Pomgnt1, Map7d2, Klc3, Ubtd1, Rnd1, Foxl2, Vat1, Srcap, Chchd3, Hcrtr1, Psmd4,
Ctbp1, Arhgap24, Itgb6, Ak8, Optc, Tex10, Alox5ap, Tmem126b, Rnf44, Spef2, Carhsp1, Hcn4, Kctd20, Krt42, Rgl3, Spout1, Taf8, Rnf24, Fhip1a, Klhl11, Ube2e3, Hcar2, Magi2, Syt11, Crabp2,
Higd1a, Hnrnpa1, Osbp2, Smg5, Eapp, Il17re, Kcnj3, Maskbp3, Cdhr3, Srd5a2, Phf5a, Ndrg2, Sorbs3, Eif4a2, Hlx, Kctd19, Ybx3, Fmo1, Pard3, Foxred1, Fzd4, Rcor2, Lef1, Gadd45a, Pak1,
Slc4a4, Tmem220, Tmem158, Hexim1, Lin28a, Ect2l, Lsg1, Gli2, Atp5mc1, Myo1c, Lad1, Gtf2ird1, Aldoart2, Actr3b, Pstk, Lars2, Gm28305, Rac3, 1700001O22Rik, Nfib, Timm29, Fkbpl, Fbxl6, 2410137M14Rik, Slc36a3,
Stk38, Zfp583, Wscd2, Acyp2, Zfp318, Klf9, Mrpl1, Gem, Tstd1, Ints3, U2af2, Epn1, Or2o1, Mab21l3, Map3k20, Gprasp1, Abhd8, A4galt, Cabin1, Tigar, Rtbdn, Irs3, Arhgef19, Slc35f5, Cers2,
Supt20, Nab1, Lrrc8e, Nsmce3, Ca5a, C5ar2, Cchcr1, Gm20441, Gal3st3, Fut1, Or2bd2, Med20, Pmaip1, Anapc15, Mapt, Ccdc126, Ugt1a10, Vsig10l, Tagln3, Gm11149, Wdr62, Zfp236, Ace, Tbcb, Zbtb25,
Myh13, Cep41, Rsrp1, Rigi, Fzd1, Spats2, Col19a1, Nuak2, Myo1h, Fam241b, Neil1, Gm9, Ffar3, Sema3g, Nrap, Agpat1, Wdpcp, 2310057M21Rik, Cyp2d11, Flywch2, Lhfpl2, Snap91, Gstz1, Cmtr1, Dennd4b,
Fzd2, Rpl32, Defb45, Dlg1, Acd, Kcnh1, Tc2n, Celf3, Hivep2, Gm42420, Ca10, Prdm1, Pars2, Tnk1, Pdpn, Runx1t1, Cilp, Rps21, Tepsin, Gpr19, Or12j5, Dner, Igfbp6, Cox7c, AU015836,
Tma7, Brd7, Ubac1, Thra, Nlrx1, Gm9776, Ogfod1, Serpinf1, Camk2n2, Smyd4, Evx2, Slc26a11, Shfl, Ppef2, Abcb8, Mst1, Tprkb, Rab29, Mrpl28, Vps26c, Pth1r, Tnfrsf1a, Akirin2, Tyrobp, Tsnaxip1,
Usp32, Ppib, Elane, Bmpr1a, Scd1, Homer3, Tmem143, Cd320, Rac1, Pls1, Asrgl1, Etfbkmt, Dnajc3, Noa1, Apobr, Nme5, Chmp2a, Gpatch11, Acss1, Samd8, Eml6, Taf5l, Acvr1b, Nup210l, Tph2,
Rbm3, Cracd, Rasip1, Chmp4c, C1qbp, Plekhb1, Syt8, Afg2a, Mmp21, Dyrk4, Slc13a5, Oasl2, Dand5, Tmem269, Serpina3a, Cfap263, Guca2a, Prokr2, Sars1, Impact, Ndufa3, Ptch2, Lipa, Vta1, Wdr47,
Tmt1a, Acly, Cd5l, Ift122, Arf2, Caml, Shoc2, Ddx4, Gpam, Map4, Ugt1a2, Slc30a3, 4930518I15Rik, Pitpnc1, Efcab6, Lyrm2, Acvr2b, Plec, Gsdma2, Klf16, Zfp738, Ccdc136, Naxe, Pglyrp1, Id1,
Jakmip1, Tgfbr1, Psmb3, Fam110b, Ank1, Kat14, Rdm1, 4930447C04Rik, Naaa, Tspan33, Txndc11, Mat1a, Rasl10b, Eef1akmt4, Cyp4f17, Suox, Micos13, Ric8b, Dclre1c, Gnptg, Traf2, Samd5, Nlgn3, Myo6, Pola1,
Pax8, Mgp, Bub1b, Gm11992, Exosc1, Pqbp1, Rpl19, Exo1, Aph1c, Mlh3, Tmcc3, Dad1, Otub1, Arid2, Dscam, Gnpat, Tsen34, Otud7b, Nufip2, Slc5a4b, Csrnp2, Rln1, Nckap1, Hyal2, Tmem271rt,
Hspg2, Nelfa, H2-M5, Ankrd40, Appl1, Jmjd4, Atg14, C1qb, Lrrc24, Aldh1b1, Slco4a1, Angptl8, Pgbd5, Tmprss4, Rassf6, Tyw5, Cacna1b, Efemp2, Zmat3, Slc25a20, Syt6, Bmf, Xkr6, Zpbp, Ido1,
Lin7c, BC049762, Gm10941, Tuba3a, Pla2g10, Tlcd4, Glg1, Stxbp4, Ttc12, Golt1a, Nfu1, Nudt9, Tmem203, Tmem120b, Tada3, Tspan9, Chaf1b, Ndel1, Gtf3c6, Snx9, Gm28041, Tmem266, Kmt2b, Ddx18, Aox4,
Trmt61a, Omg, Dis3l2, Spag6, Glt6d1, Ankrd2, Bud13, Crlf2, Frzb, Lxn, Tmem64, Spr, Rai1, Tfap2c, Rad54l2, Gnl3, Fcf1, Gtf2h2, Ifi27, Cep57, Qki, Was, Cd55b, Pax9, Zfp61,
Slc25a17, Tmem179b, Rap2a, Fam91a1, Plekha5, Wdfy1, Fgfr1op2, Cdk15, Igll1, Scgb1b3, Tmprss13, Ldhb, Alkbh6, Guca2b, Bbs5, Olah, Veph1, Efs, Tcp11, Ccl20, Pfdn2, Cadm3, Tmem126a, Ankmy2, Tox4,
Popdc3, Slc6a11, Gstm2, Rnf123, Gchfr, Tbx19, Pde1c, Fbxo41, Ero1b, Yars2, Ccpg1, Maf, Ip6k2, Qng1, Anks6, Rab3il1, Rxfp1, Sgtb, Tnfsf11, Tmem165, Rcbtb2, Tasor, Dipk1a, Psmd3, Clec4g,
Fcna, Vim, Ccdc146, Stk4, Ccm2l, Bmp1, Xpnpep1, Acad12, Trps1, Coro1b, Nlrp6, Dync1li1, Washc1, Prf1, Rasa3, Tmco1, Fdxacb1, Rcc1l, Ndrg1, Mmp16, Eme1, Trim67, Snn, Cadm4, Paox,
Brd3, Fam217a, Gbf1, Gale, Pla2g7, Por, Agps, Ercc5, Fgfrl1, Omp, Snph, Tm2d3, Vps8, Slc1a6, Irgm1, Trp53bp1, Pnck, Rasgrf1, Senp6, Lsr, Tex101, Elp2, Uchl1, Gabbr1, Pcdh17,
Zbtb44, Ptgr1, Art4, Rab2a, Gars1, Magel2, Gpr63, Traj6, Ttll13, Kcnip3, Vstm2b, Gsto1, Cd200r3, Asb13, Nkiras2, Zfp263, Riok1, Npepl1, Cntnap1, Mtpn, Cox6b2, Ube2e1, Capn3, Erbin, B3galt4,
Rps15a, Fbrs, Aqp9, Actn3, Sec14l3, Ifng, Slc13a4, Prr29, Erlec1, Cdk16, Zp3, Edem2, Capn5, Tmem62, Traj53, Tpp2, Fam199x, G2e3, Abcb9, Rps7, Bcam, Dock11, Entpd2, Cops9, Letmd1,
Fam89a, Bloc1s3, Atf6, Zmat4, Stt3a, Slc26a2, Apobec2, Cpe, Oaz2, Adhfe1, Zbtb41, Stimate, Hormad1, Tgfbrap1, Slc72a1, Elf5, Gpr55, Uvrag, Ppil3, Krt28, Vti1b, Gtpbp3, Pym1, Cxcl16, Ifnz,
Acmsd, 2310022A10Rik, Ca14, Snx5, Alyref, Kiss1r, Ak9, Gtf3c3, Sema4d, Med26, Slc30a5, Prss50, Csnk1e, H1f10, Gm14548, Efcab12, Gm10577, Ccnjl, Cdin1, Jph3, Nme7, Spint1, Sec61g, Dennd6b, Igsf6,
Cenpe, Vgll4, Ulk2, Smpd4, Pvr, Tor1b, Capn2, Abca1, Capn7, Trnau1ap, Svopl, Parm1, Fam167a, Ripk4, Strap, Foxi3, Ubxn11, Cep162, Oxct1, C9, Ing1, Snx8, Rock2, Tfe3, Rab5if,
Usp33, Fst, Marchf1, Mrpl18, Lrriq1, Tmem219, Brat1, Saxo2, Prkcb, Prmt9, Ush1g, Gm15557, Dcaf17, Lhfpl5, Fam72a, Sstr5, Pde7a, Rtn1, Mtco1, Nop58, Pwwp3b, Smyd2, Lrrc59, Herc2, Pigv,
Mus81, Ibtk, Trim25, Psmb9, Ablim1, Abcg2, St3gal6, Mroh1, Rhog, Zfyve28, Jade1, Dnttip2, Abca14, Prkcg, Gpr107, Msantd3, Dyrk3, Dnhd1, Trim6, Galnt9, Zfp446, Fbxl13, Timm17b, Bmp3, Nwd1,
Polr2k, Pyroxd1, Naalad2, Plekhf2, Zc3h14, Boll, Zfp735, Pcif1, Thsd7a, Rgs12, Cyp1b1, Churc1, Panx1, Psat1, Kndc1, Cetn1, Rpl24, Krtap3-2, Bcorl1, Ccdc42, Fgf13, Iqcg, Trim45, Ciz1, Ppp1r10,
Tnfsf10, Gtpbp2, Snx11, Sowaha, Cpt1a, Ccdc88a, Meikin, Gpatch2l, Zfp709, Gm10277, 4933408J17Rik, Tekt3, Gata6, Gen1, Mrgprg, Mapk15, Poldip2, Zfp512, Trem2, Adgrl2, Habp4, Slc33a2, Eif2b1, Dmrtc2, Pidd1,
Smim29, Exoc1l, Dlx1, Smim11, Ssbp4, Krt1, Acer1, Nat8, Krt18, Tmem212, Cimip2a, Art3, Fnbp4, Kcnj6, Pvalb, Trim80, Nectin1, Nos1ap, Zfpl1, Yjefn3, Tbc1d22a, Usp31, Lmod1, Otulinl, Elovl4,
Asphd2, Espn, Tsc22d2, Unc45b, Clnk, A930004D18Rik, R3hdm2, Cfap53, Ndufaf4, Slc39a1, Grcc10, Ccdc180, Ripply2, Tmem242, Asns, Timm10b, Trim47, Rap1a, Acvr1c, Ednrb, Magix, Dtnb, Psca, St6galnac4, Arb2a,
Ankdd1b, Fmo2, Tlcd1, Dnm2, Tfb1m, Cdh23, Qdpr, Vcf2, Tmbim1, Dnaaf10, Ltbp4, Serpinb9d, Rab36, Kif7, Fgfbp1, Gm10308, Eif3i, Osr1, Vhl, Tssk6, Atp6v1e1, Pank4, Slc10a7, Nphs1, B3gnt8,
Rmp64, Rasd2, Ddx19b, Bcl7c, Tns3, Cmpk1, Tm6sf2, Met, Ddrgk1, Pheta2, Timm44, Tdg, Adcyap1r1, Man2a1, Il1f10, Palb2, Ccdc160, Sod3, Telo2, Rogdi, Lrch3, Cdc20, Snx1, Rnf227, Tyw1,
Kremen1, Wwc2, Tomm5, Plp2, Jak1, Naglu, Snai3, Dennd4c, Pwp1, Zbtb39, Gjb6, Ogt, Nkx1-2, Ssu2, Fgfr1, Trbv31, Slc9c1, Slc51b, Yipf5, Mb21d2, Gpr61, Snx7, Thrap3, Flt1, B4gat1,
Cryz, Fam114a2, Bmal2, Cbr3, Aprt, Tmem18, Arl2bp, Nbeal2, Fbxo39, Eno2, Asic3, Ndufaf2, Metrn, Ccdc30, Pdgfb, Rreb1, Wdr74, Asph, Man1c1, Fbxo8, Prss42, Klhl32, Slc39a8, Vps45, Csrp1,
Sh2d1b2, Akap8, Tom1l1, Tgtp2, Tomm40l, Inava, Cblb, Spatc1, Ap3m1, Grk2, Cnr1, Lins1, Armh1, Sack1h, Ppa2, Sh3bgrl3, Vwa5b2, Chst11, Slc38a12, Nnat, Ulbp1, Actr5, Gpsm2, Rybp, Glrx5,
Treh, Ndufaf8, Rad17, Naga, Myom1, Foxl1, Gltpd2, Cbll1, Kcne1, Nlrc5, Ppp5c, Galnt18, Tut7, Smarcd1, Akr1b1, Lrrc52, Phyhd1, Snrnp48, Lpar3, Sh3gl2, Natd1, Tatdn3, Hbegf, Krt14, Kcnj10,
Lamtor3, Cldn12, Pyurf, Rap2c, Atl3, Csf1, Cenpp, Hspe1, Dnase1l2, Wsb1, Dhx35, Cnot2, Adss1, Swap70, Zfp119b, Mtap, Pmp22, Igsf10, Pdx1, Pcyt2, Gid8, Cbln1, Crim1, Apex1, Zfp462,
Ttbk1, Cdx1, Mif4gd, Trim14, Xcl1, Defb23, Pole, Cmtm7, Gm13547, Brd8, Fan1, Zfp41, Srp9, Aqp4, Sdf4, Selenoi, Hadha, Krt90, Nipal2, A730071L15Rik, Tcam1, Glmn, Mbd4, Snapc4, Sae1,
Mgat4b, Eif2s3x, Sumo2, Cyb5r1, Lrp2bp, Zfp518a, Qrfprl, Rufy2, Wdr41, Mtch2, Xkr7, Gm2a, Zyg11a, Galk2, Oard1, Ikzf2, Drgx, Pdgfa, Pax3, Aqp7, Clcnka, Impa2, Slc34a3, Eepd1, Rfc1,
Atp5me, Dpcd, Dpp8, Gfra4, Ndufb9, Srsf9, Golim4, Zdhhc16, Antxr2, Xndc1, Marcksl1, Myl6b, Ly75, Pax2, Tmem185a, Wee2, Phtf1, Psmd1, Myod1, Syt14, Hbp1, Mmut, Rnf11, Cib3, Igsf5,
Tpi1, Cptp, Snapc5, Gna15, Ecrg4, Ddhd2, Gm11939, Ribc1, Hacd1, Ube2ql1, Smim5, Slc35a3, Nf2, Fgf11, Snap25, Mphosph9, Ppdpf, Retsat, Fbxl20, Cer1, Eif2d, Tmem204, Prob1, Daam2, Atf4,
Tubb1, Stx16, Foxo1, Itprid1, Rasl12, Psmb11, Tom1l2, Gna11, Taar6, Acrbp, Tmem25, 1700020L13Rik, Cog8, Otx1, Abcb6, Tgif1, Ap5b1, Ppp1r18, Thoc1, Gulp1, Acadm, Pop1, Mllt3, Rab7b, Gask1a,
Eno4, Vsig10, Ccnk, Map3k6, Ptp4a2, Jagn1, Mier2, Gm3625, Fank1, Dcdc2b, Csnk1g1, Zdhhc18, A3galt2, Slfn8, Dmd, Cacna2d2, Slc25a23, Kcnb1, Bicd1, Oxnad1, Ccer2, Wdr11, Gfi1b, Lrif1, Spaca1,
Atp12a, Srgap2, Septin3, Fxr1, Cdv3, Stam, Ankrd50, Tmbim4, Gata2, Tbpl2, Mdm2, Dtymk, Tmem171, Cel, 2310009B15Rik, Zfp14, Rtn4rl2, Ubtd2, Krtap19-4, Prr15, Limch1, Amacr, Tom1, Spats1, Add3,
Zfp575, Atf7, Parp14, Fhip2a, Rbms1, Tagln2, Ccdc73, Dst, Chst10, Pygo2, Synpo, Zfp280d, Gip, Fastkd1, Cpeb1, Dpysl4, Fat1, Haus4, Tnrc6a, Rnf8, Pla2g2c, Cadm1, Gm9961, 4930507D05Rik, Otud6b,
Bptf, Slc33a1, Sdr42e1, Plaat1, Tspan7, Sycp2, Fermt1, Dnajc17, Wdr25, Ctrl, Krtdap, Zfp623, Srrm1, Tor2a, Gse1, Irf1, Prr13, Srcin1, Ercc6, Smcr8, Sirt3, Axl, Oprl1, Elp1, Mindy4,
Cyp1a1, Prss45, Inhbb, Gm11175, Mbd6, Fstl5, Tomm40, Unc13c, Acta2, Lamc2, Gmfg, Tomm6, Hmx1, Kcnd2, Tnfrsf11b, Slc2a10, Arl4c, Antxr1, Ltbp1, Nat14, Adi1, Eva1a, Abo, Rapgef6, Fbxw4,
Atpaf1, Adora3, Zmpste24, Lmln, Txnrd2, Tmem214, Or2z2, Rnf135, Taf6l, Cox4i1, Taar4, Prmt7, Agtr1a, Fam43b, Rbfox3, Ezh2, Rps6ka5, Rtf2, Cerk, Fubp3, Ca4, Ubxn2a, Fxyd3, Kntc1, Snx20,
Gpx7, Entpd8, Xxylt1, BC106179, Cenpn, Kcnn3, Kcnt2, Crybb2, S100a13, Emilin2, Pcbd2, Glt8d1, Lsm11, Ccno, Casz1, Pkd2l2, Fhit, Zgpat, Inpp5a, Hoxa10, Acp4, Twsg1, Stra6, Ces2g, Zhx2,
Kcmf1, Akap7, C2cd2, A230072I06Rik, Ankrd65, Zcchc8, Or8s8, Slc25a36, Cap1, Zfp622, Prop1, Aldh7a1, Klhl35, Taf3, Klre1, Ak5, Ipo8, Cyren, Rab25, Xrcc2, Nqo2, Fam180a, Cmc1, Mrpl41, Sgca,
Gstm6, Psmf1, Gm13030, Ash1l, Zfpm1, Oxld1, Macf1, Rassf3, Fzd6, Mecom, Fam193b, Clec10a, Zbbx, Lrit1, Tob1, Rpl34, Arvcf, Nup88, Tex19.1, Wnt10b, Abtb2, Trappc2, Fer1l5, Npy2r, Trabd,
B3gnt5, Prss48, Sp5, Mblac2, Wdr83os, Dzip1, Slc38a8, Ethe1, Brf1, Gphr, Epas1, Cth, Ccl1, Sat2, Mcc, Mafa, Npl, Prpf3, Ero1a, Nacc2, Plxnb2, Rbbp8, Aamp, Lingo2, Cherp,
Socs7, Lbx2, Prrc2c, 4933424G06Rik, Dpysl5, Zfp945, Il17d, Ccni, Usp43, Nubp1, Zbtb33, Ifi205, Zfp511, Gm7276, Msln, Bst2, Cd3g, Atp13a4, Atp6v0a4, Troap, Atpaf2, Gng2, Palmd, Gak, Il31,
Usp49, Zfp770, Asz1, Bnip1, Sdha, C1qc, C2, Slc9a1, Ung, Tcea3, Mtf2, Cntnap5b, Coq8a, Ppp1r15a, Plekha8, Fut10, Tro, Sort1, Dennd2a, Atp7a, Poln, Slpi, Kctd1, Acad8, Ptpn3,
Mxra8, Hpse2, Aptx, Haus2, Adrb2, Srp14, Gm26920, Cpne4, Ppp1r42, Ppp1r13b, Arfrp1, Phactr2, Foxj1, Rps6ka1, Kit, Erich2, Lingo3, Dennd1a, Serpinb6d, Tymp, Map1a, Amn1, Nkx6-3, Neurod1, Gm10722,
Trib3, Adam15, Vstm4, Zfp951, Xab2, Rfc4, Diras1, Neb, Sirpa, Coq8b, Rell1, Ppt1, Cdc42se1, Liat1, Tnip1, Cox5a, Hspb1, Atm, Cetn2, Dact1, Nexmif, Rgs2, Ubald1, Ak4, Ptcd3,
Jdp2, Rasgef1b, Cit, Rftn2, Cacna1h, Tnni1, Gss, Btbd8, Mrpl42, Ttll11, Sorbs2, Epm2a, Tmed2, Naa20, Psmb7, Anapc2, Ints10, Dbh, Kcnk6, Commd6, Dync1h1, Gpank1, Stra6l, Pcdh19, Agl,
Pak3, Gtpbp10, Zfp942, Catsperh, Slc6a4, Acad9, Mycbpap, Chrna9, Gpa33, Cntnap4, Tlcd2, Cstdc2, Akr1b7, Htr1d, Drc10, Pip4p1, Tspan11, Cox10, Enpp4, Kcnab1, Tnfrsf19, Or10ah1-ps1, Aldh3a2, Samd11, Prss32,
Irf2, Supt16, Sftpb, Sp2, Ankrd13d, Abl2, Dlk1, Top3b, Rnf139, Cwh43, Jade2, Ccrl2, Atf6b, Acsl3, Cidec, Aopep, Trmu, Mal, Tesmin, Slc17a9, Ston1, Psmc4, Zfp655, Rnf103, Slc6a14,
Miip, Pon2, Rhot2, Or1x2, Ifnar1, Tmem151b, Mta3, Nagpa, Igfbp7, Slc4a3, Tex261, Tmco6, Elp4, Ifih1, Efnb1, Pcdh15, Cog5, Rell2, Clu, Hmgxb4, Prrt1b, Polr2a, Slc15a5, Cgas, BC029722,
Apc2, Irak2, Rbm17, Mboat1, Lcn2, Rfesd, Agpat4, Il34, Selenom, Ifngr1, Chst5, Tsga10, Abcd4, Myl2, Mcts2, Hibadh, Creld2, Eif3b, Timm50, Ldlrap1, Catsper2, Baalc, Carm1, Rita1, Ctxnd1,
Cep57l1, Sh3gl1, Pitpnm1, Zfp994, 4933427I04Rik, Pnpla1, Mtg1, Cmbl, Golgb1, Pms2, Odad4, Klc2, Wdr17, Rrp9, Echs1, Pias4, Prkn, Paqr9, Ric1, Tasp1, Exosc10, Upk2, Cacna1c, Isca1, Fbxl5,
Slc24a1, Ankle1, Tbc1d20, Eftud2, Hdx, Virma, Rbks, Smim26, Cbfa2t2, Mpped2, Ddx25, Psmd5, Chp2, Il22, Nlrc3, Sox4, Akr1c14, Nek2, Cxxc4, Ccdc121rt3, Dffa, Chchd10, Cd47, Mc3r, Cckbr,
Herc1, B9d1, Brsk1, Bnc1, Nxf2, Ybx2, Pdxdc1, Eps8l3, Kcne3, Kcnh6, Arih2, Dusp4, Ada, Mylk2, Vangl1, Vps13a, Tecr, 9630041A04Rik, Med14, Prrg1, Tgm3, Sec61b, Glra3, Apln, Gck,
Trpm1, Arap3, Nectin3, Castor2, Pamr1, Cyp4f13, Abca15, Slirp, Mrm1, Cct3, Ccnb2, Defb36, Rars2, Micall2, Klhl6, Foxp1, Bag6, Slc38a9, Foxk1, Bola1, Cnst, Tmem8b, Adgrd1, Cabyr, Trim62,
Ubl3, 1700069L16Rik, Uqcrc2, Exosc2, Morc1, Uroc1, Sh3bgrl2, Smarcal1, Gng8, Slc11a2, Spink2, Prr22, Tmem19, BC024978, Uba1, Zmynd12, Dnajc1, Ucn2, Mtmr3, Rnaseh1, Lgalsl, Plpp7, Gm20503, Hexb, Pogz,
Foxc1, Nppa, Ptprn2, Sumf2, Ankrd13c, Itpr1, Zfp532, Lrrc31, Kctd7, Atxn10, Eml3, Exoc7, Frem2, Atp6v0a1, Vma22, Myl9, Ccng2, Rnft2, Glt8d2, Lctl, Armcx6, Ddx56, Klf8, Cacng7, Bet1l,
Fgd5, Agap1, Fbxo44, Fam219b, Fgf10, Stom, Etfb, Fam229b, Acads, Rrp1, Cln3, Plekhh3, Fbxl3, Adam22, Ipo11, Cd8b1, Zfp606, Gm17416, Hycc2, Tmem135, Lrrc43, Stbd1, Nrp1, Aar2, Tmem88,
Cdkn1b, Cela3b, Mrgpre, Prdm15, Tnni3, Map3k14, Ndufs6, Ppp1r7, Mocos, Gorab, Loxl4, Tspoap1, Ccnb1, Crlf3, Mid1, Terf2ip, Gm9837, Stx2, Clec3b, Irs1, Psmc2, Atp6v0a2, Sgo2b, Ckap2l, Ctif,
Zswim3, Pld6, Slc22a2, Col5a3, Lrrc34, Astn1, Rasef, Slc68a2, Il33, Misp, Cfap61, Rbpj, Rps23rg1, Thsd4, Hnrnpul2, C2cd3, Enoph1, Nipsnap3a, Mrpl57, Mettl5, Fkbp1b, Omt2a, Heatr5a, Mgat4d, Crtc1,
Nae1, Maged2, Acvr2a, Myh14, Ceacam2, Hp1bp3, Prph, Zfp819, Itgb7, Mcm3ap, Ubr2, Chd8, Il7, Lipt2, Rasl10a, Mpc2, Fign, Grm8, Prkab2, Chrna1, Myo7b, Tnrc6c, Nat8f2, Rec8, H1f0,
Prmt2, Pa2g4, Stambpl1, Ets2, Abcc9, Notch1, Rab44, Napb, Anapc4, Pdik1l, A330070K13Rik, Pcgf5, Padi1, Mvp, Bms1, P2rx4, Snai2, Cog2, Kcng4, Hspa9, Adh6b, Ecscr, Ctnnd1, Dync1li2, Emid1,
Cfap44, Zfp948, Mtrr, Ranbp2, Zfp362, Sez6, Tob2, Efcab5, Jtb, Tmsb4x, Gstm4, Rrp8, Rmc1, Gne, Minar1, Cckar, Vps13d, Pcbp1, Sugt1, Ifitm10, Sez6l2, Hoxa1, Zscan29, Khnyn, Arfip1,
Ssr1, Adgb, Heca, Ugt1a6b, Rsph14, Ccnc, Fxyd2, Pcyt1a, Dennd1c, Klk1b4, Pccb, Mbtps1, Dynlrb1, Tox, Tmem191, Ganab, Lrrc37a, Marchf3, Has1, Psmd10, Ighmbp2, Prelp, Spef1, Clec2i, Slc35a1,
Dagla, Smco4, Eif1ad, Peg10, Gnptab, Sertad1, Cdh16, Gripap1, Eif4e, Htatip2, Tmem237, Tulp2, Sik3, Ptgr2, Gnat1, Banf1, C1ql4, Sycn, Myom3, Clcn7, Fkbp7, Timp4, Zdhhc6, Fbln7, Zdhhc19,
Frem1, Abat, Slc12a9, Mrpl19, Trarg1, Taf12, Serbp1, Rpf1, Shc2, Zmym5, Catsper1, 9330161L09Rik, Git1, Apob, Rassf2, Bcas2, Cd276, Prss54, Fam117b, Sh3bp4, Cavin3, Tmed6, Nfil3, Snrpg, Mpnd,
Cercam, Cdk4, Gpm6b, Etv2, Medag, Ccdc77, Mdm4, Smurf1, Lrrk1, Gna12, Pnisr, Lsm3, Scg2, Axin2, Klc1, Cops7b, Vangl2, Fut9, Fgf14, Egr1, Tpst2, Slc39a6, Mapk8, Krt15, Lmcd1,
Inafm1, Anxa1, Best1, Cd248, Dixdc1, Mutyh, Pdzd2, Ppp1r3d, Id3, Wnt5b, Pilrb2, Fuz, Cage1, Slc1a1, Nkrf, Cuta, Isl1, Sack1a, Tmx4, Alkbh4, Smg1, Epm2aip1, Ttbk2, Insig2, Mto1,
Cdh6, Slc8b1, Adam23, Kcnmb4, Prss44, Poll, Csad, Nsdhl, Etnk1, Atic, Gjb3, Mthfd1, Arsi, Dpysl2, Vpreb3, Dag1, Dus4l, Pik3r6, Tnfaip8l3, Epha6, Bcl2l12, Masp2, Gm9922, Eps8l2, Tuba1c,
Ptk2, Cep89, Nrg4, Shisa4, Mapkbp1, Ccs, Tpk1, Pigh, Tet3, Irx4, Ca3, Tmcc2, Fbxl19, Tm9sf2, Vps53, Pate2, Cdkn1c, Slc38a11, Nrdc, Hspa8, Kansl3, Ube2q2, Vps26b, Coa4, S100z,
Tbc1d7, Prps2, Nudt21, F3, Mef2c, Peli3, Mcoln3, Tmem258, Pcid2, Pcp4, Sez6l, Ppfia4, Lrrc3, Celf2, Dysf, Nudt1, Cenpm, Clec2l, Commd10, Cry1, Supv3l1, Bbs10, Psmb6, Pfkp, Evc,
Znhit1, Sestd1, Eif1b, Pcm1, Phospho2, Cdk11b, Pigq, Vps18, Acot4, Col9a1, Pnma8b, Map3k15, Zc3hc1, Tbc1d19, Alg9, Col6a2, Lrfn5, Gpt2, Trank1, Sfxn1, Naxd, Ankrd11, Gm5089, Nasp, Ttc3,
Mrps10, Nectin4, B3galt5, Sugp2, Eif5a, Rufy1, Ugcg, Trip12, Nmd3, Gpr157, Sag, Ephx2, Plekha7, Tppp3, Arhgef18, Atat1, Clip2, Kcnk2, Panx2, Fktn, Cant1, Dicer1, Olfml2b, Pf4, Bpifb5,
Atad2b, Tnfsf8, Tmem253, Tnfaip8, Mrps12, Taf13, Flii, Cltrn, Tmem245, Slc16a8, Traj7, Pkn2, Shld1, Hdlbp, Ambra1, Arap1, Gtpbp4, Spx, Btnl4, Pdlim7, Zfand5, Cela2a, Ankk1, Sirt6, Nol4l,
Cenatac, Cryaa, Iqcc, Armh3, Paqr8, Fis1, Aurkb, Srms, Commd1b, Pitx3, Ampd3, Ppil6, Isoc1, Gtf2h5, Syk, Dguok, Gprc5c, Tapt1, Cpsf7, Tnrc18, Mzt2, Prr14l, Cgref1, Vwc2l, Ddx23,
Colec11, Cfap299, Smoc1, Pla2g5, Serpinb6b, Zkscan5, Dnaaf5, Ca12, Cyth1, Gtf2h3, Mapk6, Slc39a5, Smarcb1, Kif26b, Pex11b, Desi1, Tmem121b, Ecel1, Mef2d, Psap, Slitrk3, Zfr, Ube2j2, Lrig2, Svep1,
Mgat5, Tbx20, Gpr85, Acss3, Fiz1, Manba, Il1rl1, Prr5, Trrap, Srsf11, Ttc5, Sohlh2, Mbnl2, Eif2s2, Prep, Nfasc, Sec14l1, Msx1, Immp2l, Fgd3, Pdcd10, Hey2, Bcat1, Map3k11, Cops5,
Cd59b, Gcc2, Wnk4, Ptms, Ninl, Lmbr1, Sacs, Atrip, Setd7, Eef2k, Tyms, Th, Ttc7, Zfp324, Stk11ip, Scg5, Agfg1, Mtres1, Ankrd53, Lrsam1, Ogfrl1, Cnp, Greb1, Rfx4, Cryab,
Myc, Ap3s2, Slc25a16, Lipo3, Zdhhc1, Ogfr, Tpgs1, Ptbp3, Khk, Rpp40, Agap2, Elp5, Nuak1, Polq, Med18, Lynx1, Plcg1, Tjap1, Nol3, Crnn, Mtmr10, Ptrh2, Col14a1, Epha7, Drp2,
Arhgef11, Niban3, Tirap, Prdm11, Epha3, C1qtnf1, Katnal2, Surf2, Duoxa1, Mrpl33, Wnt6, Exo5, Serp2, Fitm1, Mrpl23, Tada2a, Pex19, Ubxn7, Xrcc5, Btbd9, Pag1, Pgap3, Mrpl9, Usp35, Ly6g,
Msi1, Dbt, Ankrd55, Poglut3, Zfp683, Timmdc1, Hmmr, Fggy, Pm20d2, Fam107a, Aifm1, Gm7324, Bdp1, Obox3, Fbxw18, Ddost, Slc52a3, Tmprss11c, Rsph9, Calca, Gulo, Usp12, Arrdc1, Tubb4b, Ptx3,
Cpeb4, Ctxn2, Igfl3, Parp9, Psmb1, Faim, Adra1b, Smim30, Fbxl9, U90926, Prss41, Ropn1l, Ttc21b, Wbp1l, Sidt2, Lrrc32, Gins2, Krt34, Pter, Dnajc18, Rbm10, Ascc1, Bcan, Gdi1, Tank,
Angpt2, Dhx38, Psmb8, Hdac5, Pcgf3, 9130230L23Rik, Cdc42ep3, Mcph1, Slc13a3, Wnt16, Dhx37, Sap30bp, Tubg2, Il20rb, Wipf2, Zfp710, Postn, Mex3b, Lrrc49, Defb21, Rnase13, Lrrc46, Pde8a, Cfap210, Mapre3,
Zbtb10, Trip11, Prdm12, Zfp960, Arrb1, Pacsin1, Atoh8, Tspyl1, Ccdc28b, Itpk1, Pak1ip1, Ildr1, Slc25a12, Uxs1, Lyrm7, Hnf4a, Sinhcaf, Lgr6, Nkpd1, Incenp, Ccdc181, Kcna10, Fer1l4, Cyrib, Ttll7,
Mtf1, Tectb, Cox18, Gnpda1, Gdap1l1, Frg1, Eif2ak2, Lrrc56, Ska2, Rnf121, C1rb, Tstd2, Prex1, Scara5, Efr3b, Ranbp3, Ilf2, Cyb5r3, Chchd2, Ubqln4, Sco2, Tcta, Svip, Faap20, Cpd,
Zwint, Frrs1l, Usp36, Grin1, Tmem186, Amdhd1, Mxd3, Fndc3b, Pigb, Gnat2, Agk, Timm8a2, Man1b1, Klhl23, Ldhc, Pnkp, Cfap57, Ms4a20, Tcof1, Btg3, Cibar2, Cdk5rap1, Aatk, Cobl, Morf4l2,
Mroh4, Fbxl18, Ywhah, Drc8, Gm17545, Prdm8, Wnt8b, Epha2, Shc4, 9530068E07Rik, Polr1b, Apol10b, BC024139, Cep350, Zfp382, Vpreb1b, Syn3, Cav3, Actr1b, Mybpc3, Prr19, Zfp740, Mgat5b, Commd9, St3gal3,
Tollip, Mbip, Cyp2w1, Sh2d7, Pum1, Myef2, Oxtr, Jup, Pbld2, Gipc1, Cyld, Nyap1, Ttc23, Serpinb6c, Kcnq3, Sh2b3, Sharpin, Spn, Slc45a4, Extl3, Daam1, Rnf39, Dcaf12l1, S100a6, Naa38,
Gm6658, Slc27a1, Vac14, Lmbrd2, Rtl6, Top1mt, Calm1, Slc14a1

Transcription factor: Tp63
